microRNA set: fibroblast growth factor receptor signaling pathway involved in negative regulation of apoptotic process in bone marrow cell (GO:0035602)
Species: Mus musculus
Database: miEAA, GO Annotations indirect mature

microRNAs (3):
- mmu-miR-758-3p
- mmu-miR-494-3p
- mmu-miR-338-3p
